Organism: Homo sapiens
Source: Probes & Drugs

Targets (4):
- INCENP (inner centromere protein): biochemical pActivity 5.85
- TTK (TTK protein kinase): biochemical pActivity 8.34
- AURKB (aurora kinase B): biochemical pActivity 5.85
- CYP3A4 (cytochrome P450 family 3 subfamily A member 4): biochemical pActivity 6.44

Compound: PD083105
